Organism: Homo sapiens
Source: PanglaoDB
Organ: Blood
Germ layer: Mesoderm

Canonical markers (26):
- ALAS2 (5'-aminolevulinate synthase 2)
- CD36 (CD36 molecule (CD36 blood group))
- CD44 (CD44 molecule (IN blood group))
- CD47 (CD47 molecule)
- CD55 (CD55 molecule (Cromer blood group))
- EDRF1 (erythroid differentiation regulatory factor 1)
- EPB41 (erythrocyte membrane protein band 4.1)
- EPB41L2 (erythrocyte membrane protein band 4.1 like 2)
- EPB42 (erythrocyte membrane protein band 4.2)
- GYPA (glycophorin A (MNS blood group))
- GYPB (glycophorin B (MNS blood group))
- GYPC (glycophorin C (Gerbich blood group))
- HBB (hemoglobin subunit beta)
- ITGA4 (integrin subunit alpha 4)
- KEL (Kell metallo-endopeptidase (Kell blood group))
- KIT (KIT proto-oncogene, receptor tyrosine kinase)
- KLF1 (KLF transcription factor 1)
- RHAG (Rh associated glycoprotein)
- RHD (Rh blood group D antigen)
- SLC25A37 (solute carrier family 25 member 37)
- SNCA (synuclein alpha)
- THBS1 (thrombospondin 1)
- THRB (thyroid hormone receptor beta)
- TSPAN33 (tetraspanin 33)
- UROD (uroporphyrinogen decarboxylase)
- UROS (uroporphyrinogen III synthase)

Other markers (44):
- BPGM (bisphosphoglycerate mutase)
- HTATSF1 (HIV-1 Tat specific factor 1)
- UBB (ubiquitin B)
- HBA2 (hemoglobin subunit alpha 2)
- DCAF12 (DDB1 and CUL4 associated factor 12)
- EPOR (erythropoietin receptor)
- PFAS (phosphoribosylformylglycinamidine synthase)
- HEXA (hexosaminidase subunit alpha)
- CEACAM1 (CEA cell adhesion molecule 1)
- TMCC2 (transmembrane and coiled-coil domain family 2)
- KCNN4 (potassium calcium-activated channel subfamily N member 4)
- NCOA4 (nuclear receptor coactivator 4)
- ALAD (aminolevulinate dehydratase)
- HBD (hemoglobin subunit delta)
- S100A8 (S100 calcium binding protein A8)
- AHSP (alpha hemoglobin stabilizing protein)
- RSAD2 (radical S-adenosyl methionine domain containing 2)
- AHSG (alpha 2-HS glycoprotein)
- HBG2 (hemoglobin subunit gamma 2)
- HBM (hemoglobin subunit mu)
- PAN3 (poly(A) specific ribonuclease subunit PAN3)
- PKLR (pyruvate kinase L/R)
- VAMP5 (vesicle associated membrane protein 5)
- HBA1 (hemoglobin subunit alpha 1)
- S100A9 (S100 calcium binding protein A9)
- FECH (ferrochelatase)
- PNPO (pyridoxamine 5'-phosphate oxidase)
- RBM38 (RNA binding motif protein 38)
- COX6B2 (cytochrome c oxidase subunit 6B2)
- APOA1 (apolipoprotein A1)
- ERMAP (erythroblast membrane associated protein (Scianna blood group))
- HEMGN (hemogen)
- FOSB (FosB proto-oncogene, AP-1 transcription factor subunit)
- CCNA2 (cyclin A2)
- UCP2 (uncoupling protein 2)
- ARG1 (arginase 1)
- HBG1 (hemoglobin subunit gamma 1)
- AQP1 (aquaporin 1 (Colton blood group))
- SLC4A1 (solute carrier family 4 member 1 (Diego blood group))
- SLC25A39 (solute carrier family 25 member 39)
- ASNS (asparagine synthetase (glutamine-hydrolyzing))
- HMBS (hydroxymethylbilane synthase)
- LOX (lysyl oxidase)
- TSPO2 (translocator protein 2)

Cell type: Erythroid-like and erythroid precursor cells
